Organism: Canis lupus familiaris
Source: Gene Ontology annotations
Aspect: biological process
Evidence codes: IEA electronic annotation

Genes annotated directly (1):
- EPHA4 (EPH receptor A4): involved in, IEA

GO term: fasciculation of motor neuron axon
The collection of motor neuron axons into a bundle of rods, known as a fascicle.
Identifier: GO:0097156
Parent terms: is a axonal fasciculation
